Disease: spermatogenic failure 5
Species: Drosophila melanogaster
Database: Alliance of Genome Resources disease annotations
Description: A spermatogenic failure that is characterized by autosomal recessive inheritance of large-headed, multiflagellar, polyploid spermatozoa that has material basis in mutation in the AURKC gene on chromosome 19q13.
Identifier: DOID:0070183
Synonyms: Infertility associated with multi-tailed spermatozoa and excessive deoxyribonucleic acid; infertility associated with multi-tailed spermatozoa and excessive DNA; infertility associated with multitailed spermatozoa and excessive DNA; macrocephalic sperm head syndrome; male infertility due to macrozoospermia; male infertility with large-headed, multiflagellar, polyploid spermatozoa
Parent terms: is a autosomal recessive disease; is a spermatogenic failure
Evidence codes: IEA electronic annotation

Associated genes (1):
- aurA (aurora A): implicated via orthology, IEA based on AURKC (Hsa)
